# Macular Hypoplasia

Organism: Homo sapiens
Source: Harmonizome dataset DisGeNET Gene-Phenotype Associations
Set type: phenotype
Association: gene-phenotype associations curated from genetic association studies
Measurement: genetic association by data aggregation from genome-wide association and other genetic association studies

Underdevelopment of the macula lutea. (Human Phenotype Ontology, HP_0001104)

Genes (7):
COL18A1, FOXE3, HMX1, HPS6, LYST, MPDZ, SLC45A2

Link: https://www.disgenet.org/browser/0/1/0/C1849412
